# ZHX2 (zinc fingers and homeoboxes 2) (part 5 of 5)

Organism: Homo sapiens
Source: GTRD 20.06
Method: at least one ChIP-seq meta-cluster of the factor in the promoter, -1000 to +100 bp from the transcription start site

Bound genes, continued:
ELOA-AS1, ENSG00000253695, MST1, DUSP12, SMARCD1, WHRN, MIR5787, SLC45A4, TIGAR, TTC27, IARS1, ZNF460, ATP5MC3, SEC23B, TRAF3IP2, MTHFD1L, SENP7, CENPI, EIF1AD, ARL16, ERGIC3, ZNF708, ZNF530, CAB39L, PNLDC1,
RPL7AP60, NAMPT, TXNL4B, NISCH, SLC27A1, LINC02323, CCDC40, RN7SL832P, TPP2, ARL15, LLPH, CD151, ENSG00000267472, INTS10, XK, USP32, DDX42, CASP10, DENND6B, SMIM20, RGPD8, SNX12, DPEP1, ALDOC, ENSG00000255581,
ENSG00000279742, AC005972.1, SEPTIN5, NHSL3, ENSG00000267282, AGBL5-AS1, SETD4, STIMATE, CTNNBIP1, FBRSL1, SLC35E1, ENSG00000215440, GNG4, ENSG00000232882, BMI1, NRAS, MIR4470, PLEKHM1, UPF3A, ANGEL1, Z99572.1, DPH6, ZNF615, KLHDC10, DAB1,
LUC7L3, ARFGEF1-DT, PIGO-AS1, ABI3BP, ENSG00000272273, ACOX3, TAF1, DHRS4, RPL10P15, LINC02193, RNF11, OSBPL11, UBL7-DT, ITGA9-AS1, ESPN, RAB1A, PLCH1, TP53BP1, KCNC4-DT, TTC6, PARP3, LINC02104, AC005779.2, ENSG00000256861, STAT5B,
ADCYAP1, F11R, LRRC1, NEK10, NCK1, DPP9-AS1, PPP2R5C, BASP1, EML1, DDX3X, ENSG00000273179, RPL32P30, HDAC4-AS1, SPNS2, SYDE1, H2AZ2-DT, C12orf76, KIAA0586, EVI5, PDP1, TRAV36DV7, UPF2, DVL1, CTNNBL1, PXDN,
ENSG00000261239, CHKB, ENSG00000229612, UBE2V1, THTPA, YAE1-DT, ATP6V1B2, NUDCD1, DNMT3B, ACADVL, ENSG00000259699, HBP1, CDK4, AHR, STK4, MIR4505, Z97353.2, AL627171.1, SNORD3J, ENSG00000255182, LOC124903667, NORAD, EVA1C, LAMTOR5-AS1, SNAI1,
CCNA2, TMEM184B-AS1, TACC3, TSPAN31, C1orf52, ZNF611, LOC124900275, EIPR1, TEKT4, ENSG00000272980, MRNIP, MIOX, RANBP10, PCBP1, ARMCX5, KPTN, MAP2K2, SRP72P2, ENSG00000215447, POLR2G, CHMP4A, AC132217.1, ZC3H10, TMUB1, GUSB,
KDM5C, ZNF512B, LOC107985532, CBL, ZNF763, CCDC121, ORAI2, MATCAP1, CHML, EOLA2-DT, ZNF529-AS1, USP51, RHEBL1, PRAME-AS, NOL11, ZNF343, AGPS-DT, CCDC159, PLAAT3, SP3, ITPR3, ENSG00000261130, SOCS4, KIF11, CCDC7,
CTBP1-DT, DDIT3, CEP170, SUGCT, LINC00877, CCND1, EOLA1, CHSY3, UBE3B, AARSD1, MPZ, ENSG00000243694, ENSG00000279789, TRIB3, SCMH1, AEBP2, WIPF2, LRP5L, BTNL12P, MMS19, BIN1, URB1, ENSG00000261029, NNAT, PRR5,
RPS6KA3, ZNF302, AC092807.3, ISG20L2, MIR6719, ENSG00000279901, ENSG00000268750, ZNF17, RAB34, DSTYK, LOC100128052, METTL15, PSPH, MRTFB, RGS14, ENSG00000203546, ARHGEF26, FKRP, MISP3, LOC105371712, RBM15, DYNC1I2, MAZ, UNC50, B3GNT5,
AC242426.3, MIB2, YTHDC2, LINC00620, S1PR5, REXO1, ELOVL3, FOSL1, KRT87P, RN7SL525P, SPCS1, TM6SF2, PCBP3, PPP4R1, THUMPD2, MTERF4, HAGHL, ENSG00000265690, RSPO4, HLCS-AS1, CATSPERD, CABP7-DT, DCAKD, ENSG00000257666, MIR7845,
SYCE3, TMEM235, CREB3L4, LIMD1, PCTP, TTC34, QRICH1, ZNF528, EGFL7, PTPRU, ENSG00000272162, TARS3, AC096920.1, PDCL, SMIM14, ENSG00000271538, SPOPL, SETDB1, PNPLA6, CCNG2, RAB24, CCDC68, ENSG00000267125, AC015813.1, GPSM2,
RAPGEF1, AC096711.2, RAF1, APBA3, ENSG00000256540, CHPF, ZNF853, TRNAU1AP, TAF9, GRPEL2, CDIPT, ZSWIM9, ENSG00000231744, SEC22B, DDX1, ENSG00000265818, FXN, PBX2, SPPL3, AC119427.1, NAA16, MBD3, SCTR, NRXN3, MRPL39,
KATNB1, ANKAR, PTPN1, CHST12, ZNF10, NUB1, PRR11, LINC01558, TM9SF3, Z97653.1, AL137802.2, ZNF565, NDUFAF7, ENSG00000236519, TBX20, CNOT6L, PGGT1B, H2AC14, DLX4, NARF, SLC60A1, AC005013.1, USP14, NOC4L, MARCHF10,
FALEC, TSLIG1, NTRK3, BNC2, FPGT-TNNI3K, AC026691.1, CHMP2A, ENSG00000178882, UBE2K, NOVA2, TSLIG3B, FTH1P10, ATP6V0CP3, AC092435.1, PALM2, BMP8A, ANP32B, LMAN1, SPTBN4, MIX23, TCAIM, BAG3, CISD3, FIBP, PSMD3,
ENSG00000256566, UNC79, RIMOC1, LXN, ENSG00000278953, DNAJC28, TUBGCP6, ZNF202, MEAF6, MT1E, ZNF624, UBQLN1, RPS16, KIRREL3-AS3, ENSG00000253125, AP001453.1, ENSG00000228056, MIR3929, ESPNL, PLIN5, NAT16, ARHGEF19, FOSB, LDLR, IL5,
RBM33, SNORD45C, AC068724.1, RPL21P21, ZNF8, SHC2, SYT13, AC068418.1, AMN1, AL672277.1, SUN1, FUT3, SCNN1G, ENSG00000256028, CFAP144, CYB5R1, RNU6-925P, VCPKMT, TSHZ3, RPS20P28, HMGCL, NAGK, GTF3C2-AS2, ARHGEF37, KAT2A,
SRA1, ZNF566-AS1, CFAP97, AC004528.1, NAP1L4, VPS41, ARPC5L, TOM1L1, CASKIN2, PPP1R26P1, SLC35A3, SNORD95, CEP192P1, ENSG00000228956, RAB31, SART3, GALNT1, RAB9A, NT5C3A, LANCL2, CAPN7, ZNF134, HSF1, IPO5, ZNF674,
TAF6L, HECTD1, POLR2B, CSGALNACT1-AS1, UHRF2, ENSG00000248121, ENSG00000242814, MIR1224, LEPROT, DHX57, ENSG00000245750, MYEF2, ALDH4A1, WDR93, PSMG3, PIERCE1, IPO13, TOMM22, TRIM9, GPR17, EPS8, ENSG00000232098, BOP1, PSMG1, PNPLA4,
ENSG00000253552, RFXANK, ADGRB3, GLT8D2, SNORA26, ENSG00000260285, ENSG00000233058, LRRIQ3, ZSCAN12, PET117, LYAR, ANP32E, RANBP2, WDR46, ENSG00000273734, NOP56, NR4A2, HAAO, LINC02901, ELOC, IGF2BP2, AL357314.1, H4C11, PPP2R2D, CAPS2,
RFC2, SRR, FN3K, NLRP3, MRPL38, LAMTOR3, ENSG00000260608, PDF, ENSG00000223714, STK4-DT, C19orf73, APOM, ATL2, TNFAIP3, SYTL1, MAP3K4, CSGALNACT2, CFAP210, PBRM1, ZBTB33, ENSG00000276576, LETM2, ARHGAP29-AS1, STAT2, ENSG00000279306,
SUPT7L, ALDH3A2, SSU72, PARP11, FOXO3B, ARHGEF10, SEC23IP, RNVU1-6, RPP30, ALDH18A1, ENSG00000278934, AC079305.3, AC007834.1, SPATA24, NPDC1, AHSA2P, ENSG00000267322, NUTF2, EPC1, ENSG00000282682, LINC03040, CREM, NFATC4, BOD1L1, CSAG1,
ASB16-AS1, GLIPR1L1, ENSG00000182057, SS18L1, JUNB, SLC35D1, RPL23A, LINC00216, PTPN23-DT, IGDCC3, NTNG1, KLK2, DNAAF4-CCPG1, CAPZA1, KIF1B, ENSG00000265008, ENSG00000257052, SHISA9, IGF2BP3, PELATON, MEA1, RPS18P5, ZNF263, ANKRD36B, CTNND1,
RIOK2, ENSG00000228158, PLXNB2, LMTK2, ZNF646, XPNPEP3, NBPF12, ZNF232, ING3, BRME1, B2M, ENSG00000235354, PON2, PPP1R3C, HES2, ENSG00000260274, KDM4D, ARL14EPP1, OSR1, ENSG00000235316, MIR6790, TBC1D3P1-DHX40P1, SPRY1, PRKAA2, ACOT7,
TSSK3, TMEM259, TJP2, NDST1, PIP4P2, ENSG00000234025, ENSG00000272617, AC011468.5, ENSG00000267360, ENSG00000277269, SPIN4, GBA1, SMAP1, CTDNEP1, HMGCR, ITPKB, GNS, IFRD1, ENSG00000262560, GOPC, AC027097.2, LOC105372155, CCDC88A, CD63, BTF3,
TAC1, DOCK6, TLL1, PPOX, WDR43, BCL11B, NMT1, ACAD9, DMAC2, TKFC, ANKRD28, ENSG00000230124, HTT, ADAP2, DPH1, TMEM263-DT, UNC5C, RAI1, TXNL1, RAPGEF4, ZNF22-AS1, GAS5, PEDS1-UBE2V1, IP6K1, ODC1,
QTRT1, DUSP6, CRCP, RPL36A, COL13A1, NDUFB2, TSEN34, CDKN3, PNMA2, RDH14, ZNF296, WRAP53, LRRC75A, ADAM17, TRUB1, SLC9A6, SNHG32, PPP1R3D, UBE2H, TRAF3, KRIT1, LIG1, LSM2, TTC21A, USP4,
CCT5, MOB3A, COP1, YWHAB, TDRD1, DCAF13, SNX29, OGDHL, ZNF740, APMAP, LLPH-DT, VDAC3, STX2, RSRC2, IRAK1BP1, IL15RA, AL139161.1, NOP10, AC011601.1, AC084018.1, CAPRIN2, NDUFAF2, ENSG00000262294, ZNRD2, QARS1,
DLG4, LOC101928188, DDX21, ZSCAN31, PTMA, STAT1, ZNG1A, LOC124904522, CASZ1, LRRC37A5P, OPRL1, NUP58, ZBTB17, TRIML2, HAUS5-DT, RABL2A, ILF3, USP7, FOXK2, DIO2-AS1, ENSG00000228015, RN7SL688P, TBP, NFIB, ID3,
UAP1, WWOX, RCN1, MCTS2, ENSG00000272888, SMS, ITGB4, INSL3, ZNF687, DNMBP, CBX1, MET, RREB1, ARMC5, RN7SL672P, XPC, ZC3H11A, PEX11A, LOC124900430, ENSG00000262772, C1orf53, ECHDC2, BABAM1, SNX16, TMEM269,
ENSG00000280530, SCAND3-AS1, ENSG00000177822, PLEKHG2, FZD10, IDH1, KIF2A, AC073508.3, DTWD1, GAL3ST3, EEF1B2, SSR4P1, MAU2, SLC16A3, AL359182.1, HSCB, CALB2, ADAM8, CEP44, DGAT2-DT, ZNF200, ABT1, HACD3, ENSG00000235013, NEK7,
CREG2, CAPN8, CFLAR, INTS6, MAD1L1, BARHL2, OXCT1, LGI4, ZNF546, ZNF594, RBMS2, ABHD2, TWF2, CNN2, RBM26, ENSG00000233825, ENSG00000253390, DARS1-AS1, ENSG00000255992, CAMKMT, LRIF1, ENSG00000262660, ESRP2, ABLIM3, ENSG00000264860,
ENSG00000232528, RAP2B, ZC3HAV1, RPS11, SH2D3C, SLC49A4, LINC02541, LOC124901582, CNTNAP5, C6orf62, LOC107986837, SLC38A2-AS1, PI4KA, ACP7, IKZF2, TAF10, ENSG00000229539, CORO1A, DGAT1, SYT14, PRANCR, AREG, CYRIB, MC5R, PLCXD1,
MBL1P, MTMR14, SH3TC1, NME1-NME2, ENSG00000271949, GPALPP1, ZNF805, SETD5, DHRS9, HGSNAT, LETMD1, CHCHD10, LCN8, PRKAG1, MIOS, RPLP0, RARA, ZZEF1, COL4A6, AL590787.1, AC009118.2, POLM, FABP5, ENSG00000247199, MARCHF9,
GNAS, LINC02987, Telomerase-vert, GMCL1, AC093702.1, PTRH1, RDH10-AS1, ENSG00000228293, FSCN1, TOM1, INTS12, URGCP, MSRB2, AC097532.2, PHF8, ENSG00000064489, CRBN, ELAVL1, AL583722.2, SATB1, UBA6, ENSG00000276991, C1orf216, MARCHF6-DT, C12orf43,
ENSG00000237854, PRELID3B, USF2, ENSG00000271380, AL512488.1, VLDLR-AS1, MRPS27, SLC35B1, LINC02593, TFE3, FYRD1, CCDC92B, MTIF2, LTBP4, GORASP2, AKNA, RTCA, WDR36, POMGNT1, AC007405.2, SBF2, HERPUD1, EFCAB14, NR2F1, ATP7A,
FEM1B, LINC02356, ENSG00000233656, JMJD7-PLA2G4B, WDR77, CBX6, ZNF827, TGIF2, AC008736.2, WDSUB1, ENSG00000267299, TXNDC12, ITM2C, FRG1-DT, ENSG00000253543, SNORD104, LETR1, RACK1, NKILA, ZFYVE27, SMCR8, FBXO3, ENSG00000261759, PSORS1C1, ZNF213,
LINC02453, KCNC3, EAF1, ZCWPW1, SLC17A5, ECSIT, CCNI, TRAF6, TRIM7, LINC02093, SUPT20HL2, ENSG00000247324, LEFTY1, LRRC47, SCAF8, POU4F1, RIPK4, SREBF2, PAPOLG, GDF5, CACNG4, TTC7A, LRRC46, BCL2A1, ENSG00000267905,
POLR3C, EXOSC6, ENSG00000226580, HSD17B10, RN7SL356P, USHBP1, APOC2, CC2D1A, ATG5, AP005329.3, ZNF280D, SIRAL2, ASNS, GALC, AC011481.1, LINC01012, LOC105369908, ENSG00000250030, LINC01270, SLC25A10, INSIG2, VRK3, FIBCD1, PYCR2, FGF20,
KIF23-AS1, PMS1, SLC7A5P1, CHCHD2, PEX7, KAT5, VARS1, H2AC16, IQCE, PHF20, DGKH, AC008750.5, FPR1, PCDH9, VIM, SLCO3A1, TNS2-AS1, IFI6, NCBP3, CCNL1, UBE2L3, PIK3CA, EGR1, NFX1, ATF1,
HSPA4L, RAP2C-AS1, ZNF584, ARSG, DNAJC13, RNVU1-2, BZW1, MYH10, FXYD5, SART1, AC087164.1, TMEM179B, ARHGEF17, HM13-AS1, SGMS2, RHBDD3, GNA11, ENSG00000235501, LOC100288637, SNRPD2, PDSS2, CHERP, RPS23, AP002478.2, PPP2CA,
IER3IP1, RPS21, RNPS1, ENSG00000283619, ENSG00000186493, EPM2A, KIFC3, NR2C2, PLS1, ENSG00000281311, CCDC181, ENSG00000225442, VWA7, PPM1G, LOC127814295, ELMOD3, AFG3L1P, MTCH2, C7orf25, ZSWIM6, AL359551.1, PLOD2, ENSG00000250417, RBM34, TMEM179,
MCRIP1, MEN1, ZNF599, PANK2, AL050403.2, IRF8, MIR592, DCAF17, DAP3, SLC35F5, CABIN1, TWNK, CDH2, TLL2, FAM50A, PELP1-DT, FAM174A-DT, BMS1, SEC24B, ATP9A, TAFAZZIN, ZNF20, PDCD1, NIPBL, RPL10A,
LINC00879, PTPN4, ABCE1, PCBP4, ENSG00000267314, GSX2, NR1D2, AC090753.1, MAGEB2, UBAC1, C2, ZNF665, PRSS23, TNS2, NCOA2, SRPRB, ENSG00000246560, ZFHX4, ENSG00000197536, TAF1A, AC002470.1, AL162171.1, KIAA1586, LOC105375743, DCTN6-DT,
FOXP2, FOXO1B, LINC00837, LIN9, RAD23B, FAM66C, ANTKMT, RNF19B, ENSG00000230216, ENSG00000243491, ENSG00000255104, LDOC1, AC022509.3, PDIA5, GAB1, NCLN, TLE5, DOCK3, STAM-DT, PWWP2A, ZNF674-AS1, MLST8, RPAP3, LAX1, ENSG00000231328,
MIR4727, RNVU1-7, TYW5, RASGRF2, GNL3L, ENSG00000251535, BBX, PPP2R3A, RPS20P9, ENSG00000223725, ZNF829, CHST15, ENSG00000276859, ENSG00000249740, HNRNPH3, ENSG00000273341, AK3, COTL1, H3C12, FAM87B, IL23A, NF1, ITPKA, PHB2, SNORD114-22,
P2RX4, MFSD12, ZNRF3, LINC02955, CBX3P2, CIAPIN1, PRPH, NIT2, SIMC1, ENSG00000262879, AC078802.1, AP000936.1, MLXIP, VEZT, TENT4B, TFRC, PREX1, FBXL14, DPF3, RAB39B, TEN1-CDK3, COIL, TP53I13, BDKRB2, AC074044.1,
DGKZ, CCDC125, ZNF600, CDC6, ENTPD6, PSMA4, RPRD1A, TRIM68, ELOB, KCNT1, PHF19, SOX2-OT, GTF3C6, ENSG00000251461, AMIGO3, SELENOF, ENSG00000258077, ZNF213-AS1, AC100835.1, RCBTB1, XRCC1, FAM149B1, MTRF1, ENSG00000262099, LRRC40,
GTSF1L, TJAP1, FBXL17, GNAQ, HAS2, AHCYL2, AC004882.2, LMF1, RNF26, SOCS2-AS1, ZNF507, HOXD11, MROH1, LOC100287808, SLC50A1, AUH, CCNL2, SVIL-AS1, TXN2, JUP, CROCCP3, INTS11, LARGE1, SNORD99, ENSG00000164053,
CDC16, RUVBL1, CDC25C, ENSG00000223734, HSD17B4, RPL17, CLEC2D, ENSG00000253563, ABI1, HSP90AA1, XRCC2, ENSG00000270982, P4HA3-AS1, RASGEF1A, PPP4R3B-DT, ENSG00000259347, ANKRD17, CPSF4, LRRC3-DT, ERAS, ENSG00000111780, PTPRM, TRIM55, LOC105372480, TNS1,
CHCHD5, RTL8A, AC068205.2, ENSG00000257830, ZIC5, MIR4515, FGF12, ENSG00000226803, PKM, HCCS, MEIS1-AS2, SYT5, MAP7D1, HIP1R, EDN2, LAMP3, MTERF2, CCNP, PEF1, PTX3, MIR210HG, ENSG00000237054, ZNF768, NUDT9, HEXIM2,
TINCR, GLT8D1, CCDC78, MICOS13, MAP2K5-DT, WDR37, PCNT, ACTR3B, ZNF121, TRAF3IP2-AS1, ASCC2, CNR1, PSKH1, DHDDS, SEMA5A, OSMR, PCDHGA8, BOLA2B, KBTBD3, RNMT, TNFRSF25, CCND2, MYPOP, SEC63, KBTBD4,
INTS6-AS1, PFKM, CCNDBP1, SNX1, ENSG00000258101, LINC00869, CAGE1, STEAP2, EHHADH, CALCOCO2, CALM3, AC026765.2, LRCH2, RAB4A-AS1, CCDC30, NDRG3, SEMA3F, MRPL32, STC2, ENSG00000260031, CAPNS1, KHK, CLPX, ANXA7, SKIC3,
NCOA4, MRTFA, ATP7B, SLC25A27, C8orf76, BSCL2, HACE1, GOLGA3, ENDOD1, PSMD14, LRP2BP, METTL5, STK11IP, UBE2A, ZNF77, HNRNPA0, KRI1, GOLT1A, ANKRD45, ATF6B, RABEP1, IL21R, ZFR, ZFP30, ECE1,
PKD1, FOXO1, ENSG00000237206, AC008676.1, TSR3, PKP4, UNC13A, STX6, GCAT, HABP2, NOL4L, TFDP1, SAR1A, MTA1-DT, TRBV14, AC006449.6, ENSG00000270866, DNMT1, ARSD, DLGAP1-AS6, MIR210, ENSG00000246263, MIR4487, AC113398.2, TENM4-AS1,
ENSG00000273432, NMNAT1, ENSG00000261071, LINC02361, ATG14, ZNF222, SLC2A6, DICER1-AS1, ENSG00000272502, TXLNG, HAPLN1, NALF1, ENSG00000273812, LINC01823, ABCA11P, SLC7A7, ENSG00000272562, MINDY2-DT, ZNF33A, PCSK5, ENPP3, ENSG00000212127, GORASP1, AC009088.3, ENSG00000242686,
ZNF341-AS1, REPIN1, RPL5, CDHR3, MIR3180-5, NDRG1, GABARAPL2, ECHDC1, HSPG2, ARL2BPP10, CNOT10, STAG3L4, ENSG00000241439, LOC110467522, NLRP1, LINC03126, PELI2, PCNX1, UNC5A, AC138466.1, ENSG00000229358, BHMT2, RACGAP1, ITIH4, CCDC77,
RPS4X, EPDR1, VPS18, ADAM32, HSPA9, TRAF7, ENSG00000267340, ZNF300, LOC101930276, MTREX, SLCO4A1-AS1, AC011815.1, ENSG00000215023, BTG4, IL17RD, CEP170B, OAZ1, NFATC3, ENSG00000280987, GALT, PPP1R3G, PDK3, GPBP1, SCAPER, ZNF317,
SH2B1, LRFN2, MAP4K5, CCDC13, MLX, CSNK1G2, C8orf44, PGP, HEXIM1, HCG20, LOC124907725, IKZF1, MRPL36, GNPTG, RAB18, CEACAM19, ENSG00000282996, DIS3L-AS1, MTHFD1, PDE4A, ZBED11, GID4, ZBTB5, RAB7A, MATK,
PPFIA3, LMF2, ATRAID, GSTZ1, ITPRIP, AL137856.1, ZFTRAF1, KIF26B, GRHPR, ENSG00000249623, ENSG00000277288, UGT2A3, MUL1, UBC, WASHC2C, MIR27A, SIGIRR, DDN-AS1, ATP6V0E1P1, CHAMP1, MAGI1, KIFC2, FKBP6, HDDC3, NELFCD,
ZMPSTE24, MYBBP1A, ENSG00000261717, AC009061.1, CAMK2D, MIR4672, ZNF266, ANKRD42, GTPBP4, GUK1, ENSG00000258285, AC012339.1, MIR212, IFNGR1, HNRNPA3, MTDH, ZMIZ1-AS1, CATSPER2, MPDU1, CACNA1H, AC079790.1, RRP15, CDCA8, TMOD3, PLPP2,
SNX2, AC231533.1, RNU2-37P, ENSG00000259788, SYNPO, ENSG00000260018, TFAM, SDHAP4, FO704657.1, KRTCAP3, LINC02547, LIMD2, ZNF461, SNTG1, PITX3, AC114956.1, PIK3R2, FAF1, SHLD3, ALCAM, GLOD4, GNPTAB, ATAD2B, GPATCH3, PNMT,
BMS1P1, KCTD6, SHISAL2A, PDIA6, ENSG00000261431, CA13, CHN1, LINC01629, MYADM, SRCAP, DNAJC27, CCND3, DDX31, CDC42, ZEB1, KIZ, POLE4, NOP58, ATP6V1D, PLEKHA1, MKRN3, ENSG00000246250, AL353732.1, TMEM87B, ARL4A,
RNVU1-4, BCAR1, MAP3K20, ENSG00000164616, KIAA0825, ZBTB40, STK25, ACSBG2, ENSG00000226427, ASAP2, S1PR3, ELOVL1, NLE1, AHNAK, ZNF548, STK16, DNPEP, CCDC183-AS1, EIF4G3, JOSD1, NUP37, LINC01013, GPRIN2, HSPH1, ENSG00000257818,
HAX1, APOBEC3B, TMEM144, DSE, ENSG00000225807, LOC105376350, ENSG00000273299, TMEM129, ENSG00000261459, NABP1, ENSG00000255730, DCUN1D4, SMURF1, ENSG00000159247, FSIP1, GPR160, RF02164, DYNLT3, HEXA, DDX11L17, MIR124-3, LHX4, EGF, NUDT1, RPL18,
SAP25, PLXNB3, FNBP1, ODAD4, EAF2, LARP1, LOC100419928, AHRR, MTNR1B, CYGB, WASF1, PDCD1LG2, FAM162A, TBCCD1, AFG1L, USP38-DT, ENSG00000259522, ENSG00000264668, ZMYND15, METTL8, AC003101.2, RALA, NENF, SSTR2, AP001437.1,
ESYT1, POFUT4, PPM1A, ENSG00000277142, CCDC169-SOHLH2, FOXI1, RBM17, JAZF1, USP11, NAT14, KLKP1, NCAM1, EHBP1-AS1, SLC25A43, TTI2, TOMM40, ARB2A, GSAP, RBM18, RAB5IF, MMAB, N4BP2, RTF1, ARID4B, EIF1,
ENSG00000233437, MED7, ADCY7, VSIG10, LOC124903670, UBTF, ZKSCAN5, TDRP, MYO18A, ENSG00000236008, RPL7P52, PFKFB3, IRF6, SEPTIN7, BOLA3, ABHD12B, RBM6, SCARB1, CNIH3, ZNF767P, ENSG00000245468, TSEN54, ARK2N, EDEM2, AFAP1L1,
AL365436.2, ENSG00000260729, ENSG00000196826, LARP4B, ENSG00000280186, CASKIN1, ENSG00000260493, TRMT1, TRCR1, ITPK1, ITGA5, ENSG00000270714, ZNF418, SEPTIN11, PNPLA2, ENSG00000259867, SH3KBP1, MDC1, MIR4500HG, RADX, MRPS18C, ENSG00000236021, CDAN1, TRIM35, TEAD4,
IRX4, GLB1L3, KCNMA1, MSH2, ATP13A2, MIR181C, CCDC74A, DYRK4, IVD, LINC00200, CALCB, PTOV1, SLC25A5-AS1, LINC02257, POU5F1, LPIN1, ALDH7A1, AC068051.1, NIBAN3, RPS8P1, ZNF398, RGL3, MRPL22, TYW1, TRMT10A,
ANKRD36C, TAB3, ENSG00000272556, PSMD7, RBMS3, RAB13, GART, INTS14, ENSG00000272297, ENSG00000224505, FXYD6-AS1, TSC1, AC007375.3, MRPS6, ENSG00000234509, HERC1, ATP13A3, LDHA, LMNA, FOXRED1, ENSG00000271707, ENSG00000248925, SLC60A2, TCP11, CYFIP2,
MAFG, ELFN2, SCT, SEC62, PCAT7, TP53INP2, HPS1, UROS, GEMIN2, CYC1, RAB26, ALDH1A2, TBC1D22B, PRPSAP2, PAF1, GOSR1, ZKSCAN7, TASOR, VDAC2, EIF2S1, DNM2, GEMIN8, THOC5, NPAS1, ETF1,
DZANK1, MRPL4, ENSG00000280671, DTX1, AC145285.2, CFAP20, KANSL2, MED25, LINC01124, GOLGA8A, NLK, KCNC1, SMAD3, PRKAB1, MIR4716, AGO1, RPL36A-HNRNPH2, SFXN1, CUL4A, ENSG00000232230, LOC101929269, COL4A5, AL034548.1, MPPE1, ENSG00000225914,
RPS5, DUSP19, FBXL5, TTC5, RMI2, AC106739.1, FMC1-LUC7L2, LMAN2, TCTN2, SRSF1, SMG7, HAS3, HIBCH, HOXA4, PRDX4, VNN3P, LINC01381, TMEM64, AC006157.1, DMGDH, SATL1, SPON2, FAAP20, NRARP, ILRUN,
SPHK1, PRRT3, RNU1-125P, SLC30A9, WDR83OS, RUFY1, COA5, RUSC1, LOC124903931, IMPDH1, ENSG00000260565, RAB30, ANAPC1, NDUFAF6, YKT6, THAP9-AS1, SMG9, ACVR2B-AS1, TVP23A, SNRPA, MEX3D, CHIC2, SUDS3, LINC00868, LRP3,
SNRPA1-DT, ZNF572, BLCAP, AC007283.1, AC145285.6, KBTBD6-DT, CREBZF, TRABD-AS1, RBBP4, PRDM2, SLC30A6, CDK20, PTGES3, PTPRG-AS1, HMGB1, BTBD9, ABCD3, USP48, AC004908.2, KIF21B, ARF1, ANKZF1, ANAPC15, ENSG00000281613, ENSG00000254271,
KCTD17, PLSCR1, ENSG00000249673, ARL6IP6, ZWILCH, HSP90AB1, AC091588.2, ENSG00000257896, HMGN1, CACYBPP3, ZNF606, POGZ, DISP2, PON3, ENSG00000272931, H1-1, SLIRP, MARCHF5, LINC02166, ENSG00000274356, WDCP, ENSG00000118976, RPL37, TTC39C, AP001189.4,
FBXO45, SIX4, KLHL20, ENSG00000272523, ZSCAN18, DNAH10, SLC28A2-AS1, WNT2B, DEPDC5, LRRCC1, AL138966.2, ENSG00000239881, RCC2, ASPM, HSDL1, COG8, METAP2, RBM4, ECE2, LINC00853, EXO1, ASPH, CNOT12, VPS53, URB2,
PAFAH1B1, ENSG00000268266, VPS51, RAB12, LINC02175, ZFP91, UQCRB, LINC01322, MARS1, TRIM59-IFT80, CDK12, TOR1A, MADCAM1, KIAA1671, HLTF, RPL3, MYL3, TENM2, AP000894.3, LIPT2, KLHL13, CENPS, C16orf95-DT, ZNF182, SRP72,
ENSG00000237980, DNAH6, NR0B2, ZEB2-AS1, MAEA, VPS35L, CLPTM1L, CNOT7, DPY30, MKNK2, ADAM11, RBL2, MLF1-DT, AK5, EIF1AY, RNU1-8P, TPR, DTD1, ZCCHC17, MTX1, PTRHD1, ENSG00000276722, DIAPH2, MEST, CCDC62,
ATXN1L, MXI1, MSL2, MORF4L1, NUP155, UBE2QL1, UBE3C, SPIDR, PIGS, FAM216A, WDR11-DT, FRAT1, CDK10, MED18, IRF2, FBXO30, DLG1, GDPD5, RIIAD1, ENSG00000279708, ENSG00000216621, TRGV7, NAA80, LINC00652, OLFM1,
TMEM156, COL18A1-AS2, MRPL2, XKR9, CATSPERG, MPST, RPUSD4, RAD50, GLI3, DNAAF10, COL8A2, UBR4, ILK, IMPDH1P10, ACTN4, EVA1A-AS, DIXDC1, EMG1, SYN2, SLC25A40, DCP1A, SLC24A1, ZDHHC8BP, ENSG00000180385, AC012306.2,
GTF3C4, DMRT2, ZFP41, RASGRP2, ZBTB7A, LOC100533852, PCID2, ARMC1, ENSG00000229921, AL162231.2, PPFIA4, COMP, ZSWIM1, PIMREG, LIN7C, ABCG1, FKBP4, ZNF439, ERBB2, LOC124905068, TEFM, ENSG00000260714, ENSG00000260000, KLF13, DHX8,
OGT, DHX37, AL358473.1, ENSG00000184220, AL136141.1, ENSG00000257599, PTGES3L-AARSD1, ZFAND3, EMD, PSMD14-DT, ENSG00000237301, IGF2R, IFT46, UGT2B7, QTMAN, OIP5, AL133499.1, CELSR3, CNIH1, AL353651.1, ZYX, FAM131A, HDAC8, AC124276.1, B4GALT3,
RNF44, DNAJC7, SAMD5, PRKACB, MDN1, ENSG00000268889, TBL1XR1, ENSG00000249590, DLG2, PPP1R9A, NKAIN1, ISL1, NTN4, ENSG00000120709, C11orf71, CDC42SE1, UQCRC1, ENSG00000182109, BORA, ENSG00000259700, GARS1, GIN1, ENSG00000260352, FBF1, FRK,
NUCKS1, NR1H4, ZNF709, KLHL18, CIAO2A, PPP1R21, ENSG00000204194, MAN2C1, LARP6, ZDHHC9, CDK15, MIR320A, GALR2, FBXL3, ENSG00000213904, RALGAPB, PPP2R2B, SSRP1, ENSG00000253227, ORC1, GCDH, LHFPL6, PLK5, SREK1IP1, PFDN4P1,
ZFP62, AC103724.3, SCLT1, LINC01411, MAST2, TNIP2, UQCR10, BRD3OS, GLRX3, RAX, PIGC, SAFB2, BTN2A2, RBPJ, ZNF787, HSD52, TBC1D2, DENND10, STRAP, GPN3, CHRNB4, ZFYVE9, HCG15, TMEM214, BIRC5,
FAM221A, SLC38A1, KDSR-DT, ZNF593, GIPC1, ENSG00000271267, ENSG00000276229, ZNF230-DT, LRIG3, MRAS, ADCYAP1R1, SYNE1, ATP8B2, SYK, PDPN, ENSG00000227438, FAM78B, MAOA, KIAA0040, PMF1, AC026471.1, MATCAP2, SARNP, TUBA1B, RPL22L1,
ENSG00000226933, FLVCR1, MED13, AKR7L, ZNF571, ROR1, AC015849.2, CPEB1-AS1, SPMIP8, ENSG00000252787, GAL3ST1, CSF1, FARS2, AC091045.1, WIPF1, MIR191, UGGT2, TRIM26, TBCD, C1orf56, SYCN, ENSG00000259943, GRIN2C, MIR5708, CTH,
ACCS, ACVR2B, CD27-AS1, PLEK2, SNORD46, TSC22D4, SLC25A15, ENSG00000204860, EFHD1, ENSG00000251003, FAM222A, MASTL, NFXL1, ENSG00000234350, ATF7IP2, ZNF594-DT, CKM, RPL7L1, CRTC1, ZBTB1, ENSG00000276530, AIF1L, LINC01271, RNU6-664P, CCDC171,
LOXL2-AS1, ZMYM2, FAM53A, DNAAF9, SERTAD3-AS1, GCFC2, CDKAL1, MUS81, YME1L1, ADAMTS3, SCNN1A, PNKD, SMC3, MMP15, KATNBL1, NDUFS6, ZSCAN16-AS1, SHQ1, ENSG00000261800, ATG9A, REPS2, ZNF408, SPOCD1, SLC38A10, ENSG00000264057,
TRA2B, NSMCE4A, PML, GRHL2-DT, ASTN2, ENSG00000137843, PLEKHA2, CCR7, MVB12A, ALKBH8, ENSG00000267261, WNT10B, PSMD6, GRID2IP, POLR1C, SLC2A4, UROD, GPCPD1, CTNNA1-AS1, ENSG00000257155, SNTB1, PDP2, ENSG00000267265, CAAP1, MECOM,
AC131235.3, ENSG00000267036, AP1S3, SGF29, APH1A, ATP13A4, BCAS3, RNF139, UTP15, ENSG00000100101, HAGH, AC017083.1, RPL13A, KCNS3, LYNX1, RNF212, TIMM8B, SDHC, LZTS3, UBE2L5, CABYR, LINC01778, CLIP4, UGT8, SNIP1,
ENSG00000224311, PIEZO1, ISCA1, UTP3, CETN1, ENSG00000267699, RAB33B, LRRC8A, MFSD1, ENSG00000244167, ENSG00000234811, SCARB2, IPMK, LOC100289230, ZFYVE19, UBXN4, AC125494.1, PTDSS1, BAZ2B-AS1, MMS22L, SCARNA13, BRF1, LINC01098, SYNE2, MEDAG,
MACROD1, AC242426.2, PCBD1, AC016722.3, ENSG00000261227, CCDC134, DPH2, TTYH1, ERLIN1, ZNF143-AS1, TMEM39A, CSPP1, ENSG00000260735, AC116913.1, FMN2, ZMYND8, CD6, SLC25A31, ENSG00000242992, SAXO3, ATG4B, SNHG3, DOK3, SPINDOC, LINC01547,
ENSG00000241456, OXCT2P1, TANK, DPP7, KIAA1958, AC103591.3, LARP7, KAT6B, ALDH16A1, RNF135, PURA, USP8, GSC2, TXNRD1, KIF1A, CAMK1, POLQ, ERCC4, LTBP1, AL662844.4, ENSG00000279086, ENSG00000279378, BCL9L, AC004825.2, MIR4522,
LINC03052, H2AC6, DCXR, C6orf47, RNF38, SEC23A-AS1, TRAPPC8, FAM228B, USP31, AASDH, KCNG2, PPT2, CDC14A, ENDOV, AL359878.1, NHLRC3, PDXK, EMC3, TMEM37, ATXN2-AS, PRKG2-AS1, FAM110C, CUL4B, AC020765.2, FUCA1,
AC068831.6, HNRNPC, R3HCC1, ZNF276, ACADSB, UBE4A, ANKRD19P, ZNF554, MTMR8, ENSG00000196741, NCBP2AS2, AJUBA, SKIC2, EPHA8, SMIM30, TACO1, TIMM21, AC007405.3, ZFR2, WSB2, HTR7, MRM3, LOC101929609, ARHGAP45, TYW3,
CUL3, CXXC1, RERG, THUMPD1, CTNNB1, ENSG00000214999, RDH11, FHOD1, GK5, MXRA7, LRP1, SAMD11, PAFAH1B3, TIGD6, ZNF579, MORC4, ENSG00000260093, ACBD7, ZNF385A, GBE1, SNORD19, ARHGEF2-AS2, PTP4A2, MORC2-AS1, ZC3H6,
MRPL21, AC012065.1, H3P36, ZNF223, RPL18AP6, DLL4, TOLLIP-DT, DUS4L, MIER1, NOVA1-DT, ENSG00000267395, EDC4, ENSG00000256632, MIF4GD, PRKAB2, MISFA, ENSG00000228274, ZNF689, PRKAR1A, BLTP3A, ZKSCAN3, LINC01962, MRPL54, PRKCZ, MARK2,
GTF2IP4, PTPRN, RPL22, EP300, MED12, OXA1L-DT, TYK2, RPL24, ELL, ENSG00000244627, MMD2, SRF, BLTP3B-DT, PPIEL, LRRFIP1, SMIM10L2A, MFSD8, LOC124904048, MAN1B1, ALKAL1, ENSG00000269749, AC097724.1, ATG2A, RPL34, PTK7,
ENSG00000245322, AIRE, CDK7, PPP1R37, RN7SL698P, GEMIN5, CCL24, ENSG00000237945, TTI1, HCG9, DGKI, MOXD1, SDCBP2, PRKCI, THBS4, ABCB4, PGD, ENSG00000231467, HDAC10, SLC6A7, PLEKHA8P1, CLK3, AL121906.1, SURF1, VPS39,
RRAGB, FAM187A, AP1B1, SPECC1, CCDC71, STK38L, BTN2A3P, P4HA3, DDX27, ENSG00000267174, CDCA7L, ENSG00000254762, ZKSCAN2-DT, FAM47E, COG5, SECISBP2, ENSG00000225975, TIGD1, PDHB, RAD18, MAPK1IP1L, MIR548H5, CUL2, COX16, SMARCD2,
HEG1, RFT1, BMERB1, SNORA71E, KLHL4, FRG1BP, FGF2, LACTB2, KIDINS220, ABCD1P2, SMAD5, AFG3L2, AMZ2, CLCN6, AL356310.1, SMARCAL1, TMPRSS11E, TRNP1, CLCN7, ENSG00000255790, DDX24, ENSG00000249129, ENSG00000259242, HSD17B8, GSG1L,
MOB4, EBP, ZNF639, RTF2, LOC102724087, PLA2G4B, NDUFAB1, RAET1K, ENSG00000278966, UBE2R2-AS1, CPEB3, TUBGCP3, YIPF6, CMTM1, ENSG00000235240, STRADA, BRIX1, NDFIP2, COMMD10, SMG8, RPS27, ENSG00000151327, SAMM50, DHX33, AKIRIN1,
GJA3, MIMS1, HAPSTR1, CDC42BPA, ZMIZ1, USP24, ENSG00000267001, MYO6, LOC124906712, ENSG00000226864, ARG2, FOXN4, SLC8A2, UBE2E1, ZNF282, IL4R, PTPRE, ZBED6, LOC100996437, FANCD2, ENSG00000267002, MSMP, VAMP5, ATP5F1A, CCN5,
RNF121, LOC124900193, LINC02458, ACADM, ATP5PB, AL139412.1, AIPL1, MIR5093, SSH1, ZFP2, STK36, KIF16B, ZBTB45, LINC02420, PHYHIP, CLIP2, GATC, PLBD2, SCUBE1, KLHL9, SLC22A5, WDR19, NAGS, METTL23, ZNF165,
CPEB2, WDR82, CLDND1, ENSG00000220804, ANXA4, HSPA2-AS1, ENSG00000273269, ARSK, BHLHA15, CDC50A, MICAL2, ENSG00000265028, LINC01978, HIPK3, DBF4, SAXO1, CDC42SE2, AIFM2, MTR, AC015936.2, INIP, MESD, SPP1, ENSG00000271002, DENND1A,
AGMO, IFI27L1, CALU, GSK3A, RNU7-27P, NDUFAF3, ENSG00000234062, AMOTL1, BOLA3-DT, MAP4K3, OXA1L, DCPH1, SKA2, TPM4, ZNF337, NOXA1, COL8A1, TRIM33, PPIL4, ENSG00000248015, CXXC4, AC008763.1, USP46-DT, ERI1, SP140L,
AC127002.2, BRD4, GLTC1, KLB, RECQL5, RANBP6, TRIM11, RMP24, KIRREL3, LINC02029, TWF1, ZNHIT2, MARCHF8, ENSG00000271855, AC135048.3, SDF2, LOC100505942, LPAR3, PARD3, AC008764.6, ENSG00000253633, EIF3L
